peliosis hepatis
Homo sapiens, Harmonizome dataset DISEASES Text-mining Gene-Disease Association Evidence Scores

Set type: disease
Association: gene-disease associations from automated text-mining of biomedical literature
Measurement: association by text-mining

Genes (18):
AASS, COL14A1, APEH, SORD, PNMA2, F2, GOT1, SERPINA7, GOT2, ALPG, ALPP, ALPL, FN1, VIM, SELL, ITGA4, PIGA, CP
